# lipid carrier activity

Organism: Bos taurus
Source: Gene Ontology annotations
Aspect: molecular function
Evidence codes: IBA biological aspect of ancestor; IEA electronic annotation

Directly binding to a specific lipid and delivering it either to an acceptor molecule or to a specific location.

Genes annotated directly (1):
- ABCA12 (ATP binding cassette subfamily A member 12): enables, IBA; IEA

Genes annotated directly: enables, IEA (12):
- ABCA4 (ATP binding cassette subfamily A member 4)
- APOE (apolipoprotein E)
- ABCA1 (ATP binding cassette subfamily A member 1)
- APOB (apolipoprotein B)
- LOC616782
- APOA1 (apolipoprotein A1)
- NPC2 (NPC intracellular cholesterol transporter 2)
- APOA2 (apolipoprotein A2)
- NPC1 (NPC intracellular cholesterol transporter 1)
- MTTP (microsomal triglyceride transfer protein)
- ATP8B1 (ATPase phospholipid transporting 8B1)
- NPC1L1 (NPC1 like intracellular cholesterol transporter 1)

Genes annotated directly: enables, IBA (7):
- GM2A (ganglioside GM2 activator)
- ABCA14 (ATP binding cassette subfamily A member 14)
- ABCA13 (ATP binding cassette subfamily A member 13)
- ABCA9 (ATP binding cassette subfamily A member 9)
- ABCA16 (ATP binding cassette subfamily A member 16)
- ABCA3 (ATP binding cassette subfamily A member 3)
- ABCA6 (ATP binding cassette subfamily A member 6)

Further genes annotated to more specific terms (87):
A0AAA9SJ06, ABCA2, ABCA7, ABCB1, ABCB4, ABCG1, ABCG5, ANO3, ANO4, APOA4, ARV1, ATG2A, ATG9A, ATG9B, ATP10A, ATP10B, ATP10D, ATP11A, ATP11B, ATP11C, ATP8A1, ATP8A2, ATP8B2, ATP8B3, ATP8B4,
ATP9A, ATP9B, BLTP3B, CDC50B, CERT1, CIDEA, CIDEB, CIDEC, CLPTM1L, CPTP, ESYT1, FABP1, GLTP, GLTPD2, GRAMD1C, LOC112441535, LOC132345653, LOC516849, LOC536660, OSBP, OSBPL10, OSBPL2, OSBPL3, OSBPL5, OSBPL6,
OSBPL7, PCTPC, PDZD8, PHETA2, PITPNA, PITPNB, PITPNC1, PITPNM1, PITPNM2, PITPNM3, PLEKHA8, PLEKHJ1, PLSCR1, PLSCR2, PLSCR3, PLSCR4, PLSCR5, PRELID1, PRELID2, PRELID3A, PRELID3B, PTCH1, RFT1, SCP2, SERINC2,
SERINC3, STAR, STARD3NL, STARD5, STARD7, TCAP, TMEM63B, TTPA, VAT1, VDAC2, VMP1, XKR8

Identifier: GO:0005319
Parent terms: is a molecular carrier activity
Child terms with annotated genes: lipid transfer activity (58); intramembrane lipid carrier activity (48); lipid chaperone activity (1)
